Gene list: Cholangitis, Sclerosing
Species: Homo sapiens
Database: Enrichr library PhenGenI Association 2021
Set type: genes mapped to variants associated with a trait
Resource: https://www.ncbi.nlm.nih.gov/gap/phegeni

Genes (44):
TRY-GTA12-1, RPL32P23, RPS14P4, MST1, TCF4, CCDC88B, CREBBP, IL2RA, BCL2A1, ZFAND6, BCL2L11, SGSM1, RPSAP42, PRKD2, LINC00548, FUT2, FOXP1, SIK2, MANBA, TRAP1, LOC102723878, TANGO6, CD226, MMEL1, MIR4464,
MAP3K7, CLNK, MME, GPR35, RPSAP64, CLEC16A, SH2B3, IL2, ABI3, SV2B, TNFAIP3, UBASH3A, GNGT2, INPP5A, RNPS1P1, RPL23AP12, CD28, KRT18P39, IL21
